# spondylolysis

Organism: Homo sapiens
Source: Alliance of Genome Resources disease annotations
Evidence codes: IAGP association of genotype and phenotype

A bone structure disease that involves a defect located in lumbar vertebral column.

Associated genes (1):
- SLC26A2 (solute carrier family 26 member 2): implicated, IAGP PMID:26077908

Identifier: DOID:2300
Synonyms: Spondylolyses
Parent terms: is a bone structure disease; is a spondylosis
